Zinc finger C2H2-type
Caenorhabditis elegans, WormEnrichr library InterPro Domains 2019

Set type: genes whose proteins contain a domain or belong to a family

Genes (27):
saeg-1 mcd-1 lir-3 ztf-17 ztf-1 vms-1 odd-1 dys-1 unc-98 zag-1 lin-13 spr-3 dpff-1 lin-36 arc-1 sdc-1 odd-2 blmp-1 mep-1 zfp-2 ubxn-1 ztf-30 hbl-1 tra-1 spr-4
mnm-2 che-1
